Organism: Macaca mulatta
Source: Gene Ontology annotations
Aspect: molecular function
Evidence codes: IEA electronic annotation

Genes annotated directly (1):
- WDR5 (WD repeat domain 5): enables, IEA

GO term: histone H3Q5ser reader activity
A histone reader that recognizes a histone H3 serotonylated at glutamine 5.
Identifier: GO:0140004
Synonyms: H3Q5-serotonin histone reader activity
Parent terms: is a histone H3 reader activity
